Set: ibd
Species: Homo sapiens
Database: Harmonizome dataset GeneRIF Biological Term Annotations
Set type: biological term
Association: gene-biological term associations from literature-supported statements describing functions of genes
Measurement: association by literature curation

Genes (116):
- TLR3 (toll like receptor 3)
- F3 (coagulation factor III, tissue factor)
- TLR8 (toll like receptor 8)
- ANXA1 (annexin A1)
- ATG16L1 (autophagy related 16 like 1)
- CX3CR1 (C-X3-C motif chemokine receptor 1)
- MEFV (MEFV innate immunity regulator, pyrin)
- IL18RAP (interleukin 18 receptor accessory protein)
- NOD2 (nucleotide binding oligomerization domain containing 2)
- TLR4 (toll like receptor 4)
- MYB (MYB proto-oncogene, transcription factor)
- TNFRSF6B (TNF receptor superfamily member 6b)
- DEFB4A (defensin beta 4A)
- KRT8 (keratin 8)
- ACE (angiotensin I converting enzyme)
- CXCL10 (C-X-C motif chemokine ligand 10)
- SELENOS (selenoprotein S)
- AICDA (activation induced cytidine deaminase)
- MIF (macrophage migration inhibitory factor)
- IL23R (interleukin 23 receptor)
- TLR9 (toll like receptor 9)
- JAK2 (Janus kinase 2)
- CTLA4 (cytotoxic T-lymphocyte associated protein 4)
- MICA (MHC class I polypeptide-related sequence A)
- PTPN22 (protein tyrosine phosphatase non-receptor type 22)
- PON2 (paraoxonase 2)
- MEP1A (meprin A subunit alpha)
- NR1I2 (nuclear receptor subfamily 1 group I member 2)
- PKM (pyruvate kinase M1/2)
- ADAM10 (ADAM metallopeptidase domain 10)
- NOD1 (nucleotide binding oligomerization domain containing 1)
- CXCR3 (C-X-C motif chemokine receptor 3)
- OLFM4 (olfactomedin 4)
- FCER1A (Fc epsilon receptor Ia)
- CLEC7A (C-type lectin domain containing 7A)
- NFKB1 (nuclear factor kappa B subunit 1)
- DLG5 (discs large MAGUK scaffold protein 5)
- TOLLIP (toll interacting protein)
- TREM1 (triggering receptor expressed on myeloid cells 1)
- MST1 (macrophage stimulating 1)
- IL10 (interleukin 10)
- TNFAIP3 (TNF alpha induced protein 3)
- NR1H4 (nuclear receptor subfamily 1 group H member 4)
- IL22 (interleukin 22)
- AHR (aryl hydrocarbon receptor)
- VDR (vitamin D receptor)
- REEP6 (receptor accessory protein 6)
- CLDN2 (claudin 2)
- LRRK2 (leucine rich repeat kinase 2)
- CHI3L1 (chitinase 3 like 1)
- CDKN1A (cyclin dependent kinase inhibitor 1A)
- LCN2 (lipocalin 2)
- GSTM1 (glutathione S-transferase mu 1)
- TACR1 (tachykinin receptor 1)
- TPMT (thiopurine S-methyltransferase)
- NR1H3 (nuclear receptor subfamily 1 group H member 3)
- CSF2RA (colony stimulating factor 2 receptor subunit alpha)
- S100A9 (S100 calcium binding protein A9)
- IL2RA (interleukin 2 receptor subunit alpha)
- PSTPIP1 (proline-serine-threonine phosphatase interacting protein 1)
- CD14 (CD14 molecule)
- PARD3 (par-3 family cell polarity regulator)
- CARD8 (caspase recruitment domain family member 8)
- LST1 (leukocyte specific transcript 1)
- STAT3 (signal transducer and activator of transcription 3)
- CARD9 (caspase recruitment domain family member 9)
- TGFB1 (transforming growth factor beta 1)
- SERPINB5 (serpin family B member 5)
- CDKN1B (cyclin dependent kinase inhibitor 1B)
- TLR2 (toll like receptor 2)
- XBP1 (X-box binding protein 1)
- IL21 (interleukin 21)
- TRAF6 (TNF receptor associated factor 6)
- MUC1 (mucin 1, cell surface associated)
- TNFSF15 (TNF superfamily member 15)
- XIAP (X-linked inhibitor of apoptosis)
- FREM1 (FRAS1 related extracellular matrix 1)
- MAGI2 (membrane associated guanylate kinase, WW and PDZ domain containing 2)
- ICAM1 (intercellular adhesion molecule 1)
- EGF (epidermal growth factor)
- IL2 (interleukin 2)
- POMC (proopiomelanocortin)
- CXCL12 (C-X-C motif chemokine ligand 12)
- NPSR1 (neuropeptide S receptor 1)
- ITPA (inosine triphosphatase)
- ADAM19 (ADAM metallopeptidase domain 19)
- AGT (angiotensinogen)
- VEGFA (vascular endothelial growth factor A)
- KRT19 (keratin 19)
- CLDN1 (claudin 1)
- CD24 (CD24 molecule)
- TNFRSF1A (TNF receptor superfamily member 1A)
- GSTT1 (glutathione S-transferase theta 1)
- PPARG (peroxisome proliferator activated receptor gamma)
- CEACAM6 (CEA cell adhesion molecule 6)
- IL18 (interleukin 18)
- ABCC1 (ATP binding cassette subfamily C member 1 (ABCC1 blood group))
- IL23A (interleukin 23 subunit alpha)
- GLI1 (GLI family zinc finger 1)
- F5 (coagulation factor V)
- CCNE1 (cyclin E1)
- IL2RB (interleukin 2 receptor subunit beta)
- KRAS (KRas proto-oncogene, GTPase)
- ICOS (inducible T cell costimulator)
- KMT2A (lysine methyltransferase 2A)
- SFTPD (surfactant protein D)
- FCRL3 (Fc receptor like 3)
- ABCB1 (ATP binding cassette subfamily B member 1)
- TRAF4 (TNF receptor associated factor 4)
- TNF (tumor necrosis factor)
- CCND1 (cyclin D1)
- PSIP1 (PC4 and SRSF1 interacting protein 1)
- GC (GC vitamin D binding protein)
- ADAM9 (ADAM metallopeptidase domain 9)
- KIT (KIT proto-oncogene, receptor tyrosine kinase)
- HLA-DRB1 (major histocompatibility complex, class II, DR beta 1)
